MP:0001750 increased circulating follicle stimulating hormone level
Mus musculus, Enrichr library MGI Mammalian Phenotype 2017

Set type: genes associated with a phenotype

Genes (29):
Chst8 Afp Fancl Cyp19a1 Gdf9 Bcl2l2 Esr1 Inha Gpr3 Ptgs2 Ar Foxo3 Trim37 Plk4 Fshr Lhx9 Six5 Psen1 Lhcgr Pcyt1b Cdkn2d Inhbb Tsc22d3 Xpa Taf4b
Ptdss2 Inhba Npc1 Adrm1
